muscle weakness
Homo sapiens, Harmonizome dataset HPO Gene-Disease Associations

Reduced strength of muscles. (Human Phenotype Ontology, HP_0001324)

Link: http://compbio.charite.de/hpoweb/showterm?id=HP:0001324
Set type: phenotype
Association: gene-phenotype associations by mapping disease genes to disease phenotypes
Measurement: association by data aggregation

Genes (491):
A2ML1, AAAS, AARS1, AARS2, ABCA1, ABCC8, ABCD1, ABHD5, ACAD9, ACADS, ACADVL, ACTA1, ACY1, ADA2, AFG3L2, AGK, AGL, AGRN, AIFM1, ALAD, ALS2, AMER1, AMPD1, ANG, ANKH,
ANO5, ANOS1, AP5Z1, APTX, AR, ARMC5, ARSA, ASAH1, ATL1, ATP7A, ATXN1, B3GALNT2, B3GNT1, BAG3, BCS1L, BICD2, BIN1, BMS1, BOLA3, BRAF, BSCL2, BTD, C19orf12, C9orf72, CACNA1A,
CACNA1S, CAPN3, CAV1, CAV3, CAVIN1, CCN2, CCN6, CCR6, CD59, CEP126, CFL2, CHAT, CHCHD10, CHD7, CHKB, CHMP2B, CHRNA1, CHRNB1, CHRND, CHRNE, CLCF1, CLCN1, CLCN7, CLCNKB, CNBP,
CNTN1, COA5, COL1A1, COL1A2, COL4A1, COL6A1, COL6A2, COL6A3, COL9A3, COLQ, COQ2, COQ8A, COX10, COX14, COX20, COX6B1, CPLANE1, CPOX, CPT2, CRLF1, CRPPA, CRYAB, CTNS, CTSH, CYP27A1,
CYP27B1, CYP2R1, CYP7B1, D2HGDH, DAG1, DARS2, DCAF8, DCTN1, DDHD1, DDHD2, DES, DHFR, DMD, DMPK, DNA2, DNAJB2, DNAJB6, DNAJC19, DNM2, DOK7, DPAGT1, DPM2, DPM3, DSE, DUSP6,
DYNC1H1, DYSF, EGR2, ERBB4, ERCC6, ERCC8, ERLIN2, ETFA, ETFB, ETFDH, EXOSC3, EXT1, EXT2, EYA1, FASTKD2, FBN1, FBXO38, FEZF1, FGD4, FGF17, FGF23, FGF8, FGFR1, FHL1, FIG4,
FKBP14, FKRP, FKTN, FLNC, FLRT3, FLVCR1, FMR1, FOXC2, FOXE1, FOXRED1, GAA, GAN, GARS1, GATM, GBA2, GBE1, GCK, GDAP1, GFPT1, GJA1, GJB1, GJC2, GM2A, GMPPB, GNE,
GPI, GRIA3, GSN, GYG1, HADHA, HADHB, HBB, HCRT, HESX1, HEXA, HEXB, HINT1, HK1, HLA-B, HLA-DQB1, HLA-DRB1, HMBS, HNRNPDL, HOXB1, HS6ST1, HSPB1, HSPB3, HSPB8, HSPD1, HSPG2,
HYCC1, IGHMBP2, IL12B, IL17RD, INF2, INS, IRF5, ISCU, KARS1, KAT6B, KBTBD13, KCNJ1, KCNJ11, KIF1A, KIF1B, KIF5A, KISS1R, KLHL41, KRAS, KRT14, KRT5, L1CAM, LAMA2, LAMP2, LARGE1,
LBR, LDB3, LITAF, LMNA, LPIN1, LRP4, LRP5, LRSAM1, LYRM7, LYST, MATR3, MECP2, MED25, MEGF10, MFN2, MGME1, MLX, MOG, MPV17, MPZ, MT-CO1, MT-CO2, MT-CO3, MT-ND1, MT-ND4,
MT-ND5, MT-ND6, MT-TE, MT-TF, MT-TH, MT-TK, MT-TL1, MT-TQ, MT-TS1, MT-TS2, MT-TW, MTAP, MTHFR, MTM1, MTMR2, MTRFR, MUSK, MYF6, MYH14, MYH3, MYH7, MYOT, NAGA, NBN, NDP,
NDRG1, NDUFA1, NDUFA11, NDUFAF1, NDUFAF2, NDUFAF3, NDUFAF4, NDUFAF5, NDUFB3, NDUFB9, NDUFS1, NDUFS2, NDUFS3, NDUFS4, NDUFS6, NDUFV1, NDUFV2, NEB, NEFL, NEU1, NF1, NF2, NFU1, NIPA1, NKX2-1,
NKX2-5, NOD2, NRAS, NSMF, NUBPL, OAT, OPA1, OPTN, ORAI1, P2RY11, PABPN1, PAX8, PCNA, PDE11A, PDE8B, PET100, PEX1, PEX10, PEX11B, PEX12, PEX13, PEX14, PEX16, PEX19, PEX2,
PEX26, PEX3, PEX5, PEX6, PFKM, PFN1, PGM1, PHKA1, PHYH, PLA2G6, PLEC, PLEKHG5, PLP1, PMM2, PMP22, PNPLA2, PNPLA6, POLG, POLG2, POMGNT1, POMGNT2, POMK, POMT1, POMT2, PRKACA,
PRKAR1A, PRNP, PROK2, PROKR2, PRPS1, PRX, PSAP, PSMB8, PTDSS1, PTEN, PTPN11, PTPN22, PUS1, PYGM, RAB7A, RAF1, RAPSN, RARS2, RBCK1, REEP1, RIT1, RPS6KA3, RTN2, RXYLT1, RYR1,
SACS, SALL4, SBF2, SCN11A, SCN4A, SCNN1B, SCNN1G, SDHA, SDHAF1, SELENON, SEMA3A, SEMA3E, SEPTIN9, SETX, SGCA, SGCB, SGCD, SGCG, SH3TC2, SIL1, SIX1, SIX5, SKI, SLC12A1, SLC12A3,
SLC12A6, SLC22A5, SLC25A19, SLC25A20, SLC25A4, SLC26A4, SLC33A1, SLC34A1, SLC34A3, SLC52A2, SLC52A3, SLC5A7, SLC6A8, SLC7A7, SMARCB1, SMCHD1, SMN1, SMPD1, SNAP29, SOD1, SOS1, SOST, SOX10, SPART, SPAST,
SPEG, SPG11, SPG21, SPG7, SPRY4, SPTLC1, SPTLC2, STAC3, STIM1, SUCLA2, SYNE1, SYNE2, TACO1, TACR3, TAFAZZIN, TARDBP, TCAP, TCIRG1, TCN2, TFG, TGFB1, TGM6, TIA1, TK2, TMEM165,
TMEM43, TNFRSF11B, TNFSF4, TNNT1, TNPO3, TNXB, TPI1, TPM2, TPM3, TRAPPC11, TRDN, TREX1, TRH, TRIM2, TRIM32, TRPV4, TSFM, TSHR, TTC19, TTN, TTPA, TTR, TUBB3, TWNK, TYMP,
UBA1, UBE3B, VAPB, VCP, VDR, VPS13A, VRK1, WASHC5, WDR11, XK, YARS1, YARS2, ZC4H2, ZFYVE26, ZFYVE27, ZNF365
